Set: PMC10363146-41598 2023 38681 MOESM1 ESM.pdf-478-DDR2 DDR2
Species: Homo sapiens
Database: Enrichr library Rummagene kinases
Study: PMC10363146
Set type: gene sets mined from supplementary tables of open-access papers
Resource: https://rummagene.com/

Genes (36):
FMN2 OR11H4 CEACAM1 HTRA3 ATP10A PSG4 KIAA1755 OR13J1 RGS13 PSG6 CEACAM5 OBP2B CD79B OBP2A VCAM1 GRK5 PRND PLEKHO2 PSG8 CEACAM7 WNK2 PSG1 PSG7 SFRP1 SYTL1
TLX2 MTF2 POU6F2 HOOK1 CEACAM6 CFH CSRP1 PPP1R14A MXRA8 PSG3 PSG9
